Organism: Homo sapiens
Source: miEAA, miRBase Seed family mature

microRNAs (1):
- hsa-miR-4787-5p

microRNA set: CGGGGGU
